Organism: Homo sapiens
Source: Harmonizome dataset Pathway Commons Protein-Protein Interactions
Set type: interacting protein
Association: protein-protein associations from low-throughput or high-throughput protein-protein interaction data
Measurement: association by data aggregation

Genes (1563):
PRPF19, H2BC3, RAP2B, MTR, NASP, DARS1, PSMD2, TERT, CDK3, GPHN, RPS15A, SFT2D2, SIKE1, B3GALT4, KRT73, MRPS22, S100A8, ZMYM4, ENO1, TNFRSF14, ACTC1, TPI1, PPP2R2A, EP400, SNCA,
H2AC13, GEMIN2, CDC42, AKAP19, KAT8, TUBB2A, PRKAA2, HSD17B4, UPF1, BTRC, HSPD1, SEPTIN7, NEFH, GBF1, SCLT1, PSMB5, SAFB2, STK39, SNRNP40, ASPH, GLUL, CADM1, TMED2, DYNLRB1, PIK3R4,
RPL15, GRWD1, ARCN1, DLAT, LSG1, GTF2I, HTT, PRKAB2, VPS45, RPS24, RPS6KA1, CLTA, KRT4, AP3B1, NTRK3, ROCK1, RPL29, SKA3, LIMA1, MAPK13, DYRK1A, WLS, CNTNAP2, ATP5F1A, RPL30,
DYRK1B, MAMDC2, GOLGA2, VCP, TMED7, TSLIG3A, STK24, TP53BP1, RBBP7, RIC8A, SQOR, VPS39, CTTNBP2, ARF3, SRRM2, SEPTIN11, ACIN1, MYO1B, ACAP2, CDC42SE2, TBC1D1, GMFB, PEA15, TRAPPC5, PAK1,
SNRPD3, WWC1, MAFK, ECPAS, EGFR, STAU1, RAB35, TUBB8, USP34, CHP1, MAP2K3, TRAPPC9, SKIC3, MRE11, H2BC12L, EPPK1, RBFA, KRT7, SACK1G, COL8A1, PHGDH, CCT5, KANK2, DDOST, GNAQ,
CACNB1, NTRK2, STK38, SNRPB2, WDFY1, PSMA6, CORO1C, ACTN4, ABI1, PRMT1, GOLPH3L, PSMB4, PRKCD, ARL2, MSR1, KRT13, EXOC4, RCOR1, RPL23A, BCL2L1, OSBPL8, CAMK2G, STX4, SELENBP1, KRT17,
RAB4A, RPL4, EWSR1, KPNA3, GBA1, MAP2K2, DYNC2I2, RAD50, GNAI1, CSNK2A2, XRCC6, RINT1, DTD1, ATP6V1D, HSPA4, UBC, EIF3H, UCHL1, BAG3, ZWILCH, PGD, UGDH, SYNCRIP, SYN2, GNB2,
TRAPPC10, SNX13, DDR1, DCD, HLA-DQB1, SNAP23, STK3, TAOK2, STK4, BCL2L11, CAMKK2, HEBP1, LAMB2, RPS21, TROAP, GNB1, HLA-DRB1, AP2A1, RUFY1, CTTN, IQGAP3, USO1, PPP1CA, PLA2G4A, SPAG5,
CFL2, HSPA6, DOP1B, PTK2, PPP2R5E, RNF169, SNX2, DSG1, VPS36, YBEY, GRB2, KANK1, OBSL1, ARPC5, VRK1, VAV3, MAPRE1, RHOT2, ANXA2, PRPF4, CFL1, ALYREF, DKC1, TUBB3, APPL2,
TUBA1C, MAPK14, ARFRP1, DIAPH1, CDC5L, CKM, SEC16A, GYS1, ARHGAP8, PDLIM7, PEBP1, RPL32, CCT2, PPP1R3F, EXOC3, NEK9, HNRNPR, MAP3K11, S100A6, YWHAH, UBA52, WDR6, RANGAP1, DSP, DCAF7,
LGALS3BP, EFTUD2, DOCK7, MYL6, RPL10A, HAUS1, PKN2, HLA-DPA1, DDX1, HSP90AA1, RPL11, H2AC20, UBR5, PSMD9, BLOC1S4, EEF1D, HNRNPA1L2, HNRNPA2B1, EXOC2, SET, PLEKHF2, SOS1, ZNF516, SACK1D, DNAJC13,
POLH, EPB41L1, PRKCA, MAFF, NTRK1, XPO7, H2BC11, HNRNPH1, RPL12, TMED1, RPL27A, ITGA11, SIGMAR1, PLOD2, ELOC, AXIN2, SNX15, SCIN, RTRAF, HLA-DRA, TBC1D15, PRKAA1, MRPL16, PSMA4, RPL26,
RAP1A, PPP3R1, PUF60, CRISPLD2, HDAC1, AHNAK, VAMP2, H2AC14, DNM2, CLASP2, DST, AJUBA, CSNK1A1, SMC2, RABL2A, STK25, CHMP6, H2BC7, RPLP2, FBXO38, NRAS, GOPC, SERBP1, RANBP2, CAPRIN1,
ERGIC2, TNIK, CUX1, VAPA, SNX3, SSBP1, PLOD1, PTBP1, PPP6R3, MYO9A, SCAMP1, VPS37B, IGHG1, RPS6KA3, GADD45GIP1, DCAF1, PSMD1, ARHGEF10L, ARPC1A, SPATA24, VPS35, PHLDA3, STRAP, ARL8B, PPP2CB,
H2BC21, CCNA2, RPS6KA4, ATAD3B, PALS1, TTC19, TNPO1, CA2, UBR4, H2AC25, RNPS1, GEMIN5, CAT, RPL18, TRAF3IP3, FER, RACGAP1, RPS3, ANKAR, HIP1, RPS26, MYH10, ZNF326, OSBPL11, MARK2,
SF3B4, ELMO3, RB1, NUDT3, DYNC1I2, SLC25A10, PROSER2, BMP2K, PTPN6, AKAP1, NUDC, TMOD1, GTPBP1, ILF3, CLCN7, SEPTIN2, H1-3, H2BC12, SNRPA1, ZMYM2, ATP6V1A, MYH9, EEF1A2, SCFD2, BACH1,
FRAT2, KLB, TPM1, DUT, STOML2, SNAP29, HACD3, GOLGA7, SERPINB12, MYL12A, YBX3, THOC2, RPL18A, RRBP1, STARD7, ERGIC1, HOOK2, BAG2, MRPS28, HDAC6, FRAT1, H2BC17, RPS27, SNX24, HSPA1L,
PKIB, NEFM, FAM117B, RBL1, PTK2B, TAGLN2, HNRNPUL2, HMMR, HAUS3, TRIM28, SCAMP4, MOSPD2, GID8, RAB5B, SNX12, AP2S1, NAPG, EIF4A3, CAPZA1, WDR77, RPL27, SRP14, CAB39, YWHAZ, ALB,
CUL1, CLN5, SUB1, KRT9, WASHC4, ARHGAP18, KARS1, SMC3, CEP63, ZNF609, AIMP1, EIF4A1, VPS52, SKI, LAMP2, DOCK1, SPTBN1, PTPN14, SAP18, SIK3, EXOSC10, HLA-B, MET, NAPA, DBR1,
UBE2K, TNRC6B, SVOPL, SH3GL2, TUBGCP2, RPN1, COPZ1, RAB43, AGRN, DDX6, CSNK1D, TCP1, ABLIM1, VPS33B, PSMD3, ARAF, KRT10, HLA-DRB3, KRT8, PRKAG1, POLR1A, STX5, PDS5A, LEMD3, SNRNP70,
PIP4K2A, MARS1, EXOC7, SMN2, NIBAN2, ARF1, RHOF, SQSTM1, MASTL, SYK, ARFGEF2, SLC5A3, RANBP9, BIN1, EXPH5, PPP3CA, CCT3, FAR1, IGF2BP1, HIP1R, NAF1, STAT6, PRPF8, ARL6IP1, DCTN1,
PSMD11, PSMB6, TICAM2, MAP1S, RPL10, LUZP1, CD59, STX18, FLII, LTF, URGCP, EXOC6, PFDN2, CALR, XPOT, MYH14, STRIP2, NEK6, SNX5, EIF2B2, DDB1, SPC25, ATP2A2, TUBA3C, RHOT1,
PKM, STXBP3, SURF4, LTN1, AP2A2, GAPDH, AMOTL1, CALCOCO2, ULK3, H1-1, PIP4K2B, SH3BP1, CHCHD2, RAB9A, VAV2, VIM, MTREX, ENAH, SGPL1, COG7, HOOK1, SKA2, RPS14, AURKB, MARK4,
CHD6, RAI14, SF3B2, ACSF2, ASAH1, LYZ, RBX1, GRIN3A, DBN1, STK10, AP3D1, CKAP5, RAB5A, HNRNPK, MAD2L1, ITGB4, APOB, ACOX1, CCT8, VPS28, RHEB, TSG101, TRAPPC4, MPP7, RCOR3,
HNRNPA1, ACTG2, TMOD3, RPA2, GAPVD1, AAK1, SHANK2, BAIAP2, GSK3B, H2AJ, RPL21, CREBBP, SEC31A, RPL24, HTATSF1, NOS1, NF2, PLEC, KIF5B, ENO3, PKIA, XPO4, PRKAR2B, DYNC1I1, EIF3I,
ELAVL1, SKIC8, MRPS35, LONP2, EDC4, EPHB2, YWHAG, GEMIN4, NIN, SMARCA4, DYNC1H1, GOSR2, ATR, DLG4, PSAP, GSTM3, PSEN1, VPS26A, RAB2A, MYO1C, ARHGEF1, WWP2, WDFY3, FOLR1, OSBP,
CDK1, FUS, EED, OXCT1, POLR2H, BMI1, EIF3C, PICK1, MAPK8, SCARB2, MTA1, LPCAT2, DEFA1, PRKCSH, AGO1, CCM2L, USP11, KDM1A, RAB7A, NUAK1, MDN1, H2BC14, ACTR2, RAB3C, PLEK2,
ARL5A, DNMT1, SH2D3A, RPS29, EIF3M, TAP1, ARG1, PDE4DIP, FAM53C, BCAP31, PPP1R2, RPS16, RPN2, PDCD4, ABLIM3, SNF8, AMBRA1, HSPH1, RPS3A, RPS19, RAB1B, MYO10, PITPNM1, WASH2P, NEU1,
RPS8, DNAJC10, PRUNE1, NCAPG, GALC, CWC22, KRT18, STAT5A, EML3, PPP2R1A, MARK1, PRKAR1B, EP300, NUCLEOLIN, FLNA, DAPK3, RAP1GDS1, PSMC3, TWF2, ARB2A, PTPN9, PHLDA2, LMO7, ARNT, RPL8,
H2BC1, SRP9, BLOC1S2, ATP6V0C, UNC45A, CDK11A, PRKAR2A, GSTM1, TUBB6, SDF4, NME2, DDAH1, TUBA4B, MSH6, PARD3, PGAM1, TP53BP2, ATG3, TM9SF1, LDHA, PITPNA, WDR1, PRP4K, MPO, TBC1D17,
ZNF618, TRIM11, REPS1, MAST2, VAMP3, RPL6, KRT6B, PSMC5, RSU1, KRT5, NEDD4L, FNTA, PDZD8, SNRPD1, AP3S1, TGFBRAP1, MRPL12, NEDD1, GOLIM4, AXIN1, POLR2C, TUBA4A, ENY2, DPYSL2, EIF4G1,
NF1, PKN1, MARK3, GOLGB1, TBC1D10B, UACA, ZHX1, FERMT1, STXBP1, ECH1, EPM2AIP1, RPL22, EIF5A, UTRN, MOB1B, ZBTB21, NQO2, PPP1R12A, RNH1, IRF9, ACTB, POLDIP2, FIG4, RCC2, HDAC2,
NUMA1, FGD3, PSMC4, KRT1, FASN, EMD, INPP1, FOXK1, H2BC13, HSPA9, AURKA, QDPR, ABR, PCP4L1, PSMC1, ATP6V1B2, TRPS1, SHROOM3, PIGR, NAT10, BLOC1S1, PPL, ATAD3A, RAB14, COPA,
AP2M1, COG5, RPS6KA5, GLUD1, BYSL, FLG2, DYNLL2, TNFAIP8, SNX7, DDX20, HSPA5, RPS11, ANXA6, FLNC, AGGF1, ARPC2, RPL17, TPR, RPSA, ZC3H18, SMARCA5, PTPN11, RPS4X, CCT4, DAP3,
HMGB1, ATP6V1G2, DGKQ, RPL7A, GNL3, CDK5, ZMYND11, CCT6A, KRT77, H1-2, KRT19, DOCK5, DLG1, NIP7, KLC2, VANGL1, S100A9, PLA2G12A, STRN3, SLMAP, DYNC2I1, USP7, CHEK1, BASP1, EZR,
FAM151B, RPS20, GM2A, PGAM5, PSMA2, SYNPO, FNBP1L, NXPE4, PDPK1, EIF2B4, VPS18, RAB1A, PKIG, PCYOX1, RTCB, HIRIP3, PSMD4, ABCD3, CAMK2D, FBXO30, CKB, FBXO2, STX17, ARHGEF2, EIF3A,
COPE, KLC4, SMAD2, LIN7A, PRKACB, EIF4EBP3, NUP188, RRAS, IQGAP1, GPRC5A, CASK, SF3A1, FGFR1OP2, RPS17, GPATCH8, LANCL1, RPL35A, ACTR1A, CISD2, BORCS7, GDI1, SMC1A, SH3GLB2, SNX1, COPB1,
ECSIT, CORO1B, HNRNPC, SF3B1, MYO5A, RPS7, RPL31, UBE3B, PDCD10, TAP2, NCKIPSD, PDIA4, HNRNPL, CLPB, KRT80, CLIP2, SNX8, WWP1, FAU, SUPT4H1, GCN1, UBE2V1, HSP90AB1, DNM1L, IKBKE,
ACACA, NSUN2, ATXN2L, LRBA, H2BC5, FSCN1, KRT15, SIK2, LYAR, GPC4, SCAMP2, HLA-DPB1, STEAP3, YKT6, UIMC1, RAB25, SNTB2, HNRNPM, CALU, EEF1G, DNM1, CREB3L2, LYN, PRMT5, RPS2,
TSC1, UNC93B1, GSK3A, PPP1CC, USP9X, HLA-DQA2, ANXA1, PSMB2, FAF1, NONO, HSPA8, FAM120A, KRT6A, C1orf35, DNM3, H3C2, DYNLT1, RPL23, KTN1, USE1, FBXW11, SRSF10, PAX6, SNX6, TAOK1,
PSMA5, STAM, EIF3B, SKA1, PIGK, SKP1, TUBA1A, RNF41, DDX39B, ME2, TBC1D4, ERLIN2, MZT2B, WDR5, TLK1, TXNDC17, SEC61B, PSMC6, DNAJB9, GLCCI1, RACK1, SH3GLB1, YAP1, ARHGAP17, CPLX1,
TOMM20, FAM107B, MVB12A, ERC2, STAT3, NKIRAS2, GTF3C3, GPR161, CLTC, XRN2, SLC30A9, ZRANB2, CDIPT, SNRPE, GOSR1, HNRNPAB, NFKBIA, MVP, EPB41, KPNB1, PIM1, ARPC4, GNA11, CALB1, COPB2,
MYBBP1A, PSMB3, HNRNPA3, BCAS1, PSMB7, PIP4K2C, GANAB, DTNBP1, PRDX1, FKBP3, HSPA12A, STAT5B, TUBB, RPS5, LRRFIP2, PTP4A1, CKAP4, HAX1, RPS9, FLOT1, ARAP3, JUP, ZFPL1, PNN, PPM1B,
MAPK3, AIMP2, RAN, UBE2O, RPL19, CSE1L, PSMB1, ANXA9, DYNC1LI2, NEK7, TNK1, SEPTIN8, MRPS23, CENPF, PAFAH1B1, HLA-DRB4, SUMO2, ZMYM3, RPS28, VPS33A, MYZAP, CDCA4, SNX17, BMF, STXBP2,
ARFGEF1, AP3M1, SPR, QARS, YBX1, YWHAE, AKAP9, FNTB, RRAS2, XPO1, TECR, MIB2, MAFG, RPS23, RPS27L, LATS1, VPS25, PSMA7, TAOK3, VASP, TXLNA, TLN1, NPM1, PRKACA, THBS1,
IARS1, ACOT8, TRAPPC14, CLNS1A, RPS25, CKMT1A, CHMP2A, CAVIN1, PPP2R5A, PDCD6, ZNF354A, SRPK1, BPNT1, C1QBP, HNRNPU, CEP152, PSMD13, RAB13, GSN, RPS6KA6, DAZ1, STAT1, DDX21, SEC61A1, SIPA1L3,
RPS10, RAB20, PTPN1, H2BC15, PLS3, FGD4, HNRNPH3, CDC42BPB, LAMP1, PGK1, LARS1, CSNK2B, CCNT1, SRRM1, GDI2, SNX27, TPM2, PCP4, GUK1, LUC7L2, MATR3, RGS2, MTOR, NOP2, DLD,
LZTS2, EEF2, ACTL6A, PIP, YIF1A, SPECC1, KHDRBS1, NAP1L1, RPS18, DLST, ANP32B, IST1, ERBIN, SMAD6, RHOG, DDA1, SNRPD2, PPP1CB, VAPB, EXOC5, RPS12, PATJ, DYNC1LI1, GOLT1B, PRPF6,
PDHB, DUSP3, PGGT1B, COG4, H2BC18, CDK5RAP2, KIF11, PLEKHA1, VPS11, NAGLU, SMU1, ILF2, AGO3, MAP1B, SEL1L, CDC42BPG, SACM1L, PPP2R2B, IMPDH2, RPL13A, KRT16, GSKIP, TNK2, MON2, SETD1A,
EHD1, KRT2, RAB3GAP2, H2AC4, PIK3R1, RPL28, JAK1, RAB8A, PRKAG2, EIF3L, CBR1, SCOC, IQCB1, SIPA1L2, PRKAR1A, KNSTRN, HNRNPF, RCN2, LOX, PTGES3, DSC1, NSF, TRIM21, ALDOA, SF3B3,
PPP1R9B, ARPC3, IER5, LAMTOR3, PPP2CA, BCL2, TBK1, FLNB, ZW10, WDR26, KNTC1, VAC14, H2AC19, SNX4, RPS15, MYO6, CTSA, EPB41L2, THAP8, HTRA1, MELK, HSPA7, FOXK2, AKAP5, SART3,
VPS16, CTBP2, RBMX, PFKM, SHMT2, VTA1, ATP6V1C2, SNX14, CISH, HSPA1B, TGM3, H2BC9, PPIA, MCM2, FBXO22, STRIP1, KIAA0232, RARS1, TJP2, GRB10, EPB41L3, RBL2, SACK1H, CMAS, CIB1,
TAF2, MLEC, SNAPIN, SERPINH1, MYO1A, SNX22, GSTP1, FYCO1, TUFM, SYNJ2BP, PSMA3, TLK2, TTN, NEXN, TBC1D9B, SNRNP200, SERTAD4, ANKFY1, IFFO2, DLG2, DNAJA2, PSMD12, MYO3B, SNCG, SMAD4,
MPRIP, CSNK1E, PFKP, HLA-DQA1, PACSIN2, STX7, AP1S1, SCYL1, EIF3F, EPRS1, ATP6V1H, IDS, AMOTL2, SHD, HSPB1, TMED9, TRAP1, CCT7, H2AC6, RUVBL2, LARP4B, HNRNPH2, ATP6V1E1, SLC25A3, SGK3,
PSMA1, MDH1, SMC4, UBB, BOLA2, RPL7, DPY30, ARHGAP1, MRPL17, SEC22B, YWHAQ, MOB4, EEA1, HNRNPDL, BORCS5, HNRNPUL1, MTPAP, ANP32A, DCTN2, HADHA, VPS29, GART, ANGPT2, CDC23, LIN7C,
BNIP1, SPECC1L, PCTP, SIPA1L1, TUBB4B, MZT2A, ATP5F1B, PRKDC, ACTN1, RPS6, CALM1, POLR1C, AP2B1, TBKBP1, SFPQ, OSBPL3, EEF1A1, PPP2R1B, TRAPPC3, ACTG1, MYOF, STX12, EIF3G, H4C6, PAN2,
RPLP0, CEP290, CAPZB, DHX9, MAP2K4, ITCH, RAB21, MAPK1, CDKN2A, RALA, TTI1, ANAPC7, GRTP1, IPO7, PMF1, TCEAL1, ACTR3, PAWR, ERBB3, CAMK1D, VPS51, HRNR, HGS, DHX15, CIZ1,
LMNA, AKAP11, CTTNBP2NL, GOLPH3, ERH, EPB41L5, EIF3E, HBA2, OXSR1, RMND1, CCDC8, ATP1A1, GAK, SEC13, FAM117A, MAPKAPK2, RASAL2, SEPTIN10, AZI2, ILK, NAAA, ARL15, YWHAB, EIF3CL, RAC1,
SH3BGRL2, EIF3D, RAB18, SVIL, ERG28, KRT14, BMAL1, PABPC1, NCSTN, ARHGEF26, COG3, BAZ1B, AGK, RPL37A, THRAP3, RPL13, HNRNPD, SEPTIN9, MSL3, ITPK1, PLIN3, SNRPB, DNAJA1, NRF1, TMED10,
EHD4, RALB, NADK2, TANK, CDK11B, PPT1, DDX3X, LARP1, BCLAF1, CSNK2A1, DDX5, SEC23B, PSMC2, PABPC4, PDS5B, SEC61G, FH, DRC4, SACK1B, HLA-DQB2, CBLB, IGF2BP3, HSP90B1, HDLBP, STRN4,
KLC1, H2AC7, RIN1, CWC27, CHLSN, RHOA, RAE1, PRKAB1, EXOC8, MAG, SLC25A4, ARF6, RPL36, STK33, CAD, RIF1, PALM2AKAP2, SCML1, MYO18A, TSR1, ASF1B, PHB1, WASHC5, H2AC12, SMURF2,
RANBP1, EXOC1, COXFA4L2, AMOT, DHX57, CS, HLA-DRB5, HADHB, RPL14, KRT78, SNX9, SPTAN1, SCAMP3, ITPR3, ADRM1, H2BC26, AKAP7, RPL3, PRKACG, ALDH3A2, ACAD11, STRN, PCMT1, TELO2, MPDZ,
DLGAP1, RPL5, RUVBL1, LDHAL6A, RPS13, COPS5, RPLP1, STX3, TFG, MLLT3, MORC3, TUBA1B, SHC1

Set: DYNLL1
dynein, light chain, LC8-type 1. Cytoplasmic dyneins are large enzyme complexes with a molecular mass of about 1,200 kD. They contain two force-producing heads formed primarily from dynein heavy chains, and stalks linking the heads to a basal domain, which contains a varying number of accessory intermediate chains. The complex is involved in intracellular transport and motility. The protein described in this record is a light chain and exists as part of this complex but also physically interacts with and inhibits the activity of neuronal nitric oxide synthase. Binding of this protein destabilizes the neuronal nitric oxide synthase dimer, a conformation necessary for activity, and it may regulate numerous biologic processes through its effects on nitric oxide synthase activity. Alternate transcriptional splice variants have been characterized. [provided by RefSeq, Jul 2008] (NCBI Entrez Gene Database, 8655)
Link: http://www.ncbi.nlm.nih.gov/gene/8655
